# malarial

Organism: Homo sapiens
Source: Harmonizome dataset GeneRIF Biological Term Annotations
Set type: biological term
Association: gene-biological term associations from literature-supported statements describing functions of genes
Measurement: association by literature curation

Genes (30):
- ADA (adenosine deaminase)
- AHSG (alpha 2-HS glycoprotein)
- AQP3 (aquaporin 3 (Gill blood group))
- CCL5 (C-C motif chemokine ligand 5)
- CD55 (CD55 molecule (Cromer blood group))
- CLEC11A (C-type lectin domain containing 11A)
- FCGR2A (Fc gamma receptor IIa)
- FCGR2B (Fc gamma receptor IIb)
- FCGR3A (Fc gamma receptor IIIa)
- FECH (ferrochelatase)
- G6PD (glucose-6-phosphate dehydrogenase)
- GSTM1 (glutathione S-transferase mu 1)
- GSTP1 (glutathione S-transferase pi 1)
- HLA-A (major histocompatibility complex, class I, A)
- ICAM1 (intercellular adhesion molecule 1)
- IFNG (interferon gamma)
- IL10 (interleukin 10)
- IL12A (interleukin 12A)
- IL12B (interleukin 12B)
- IL12RB1 (interleukin 12 receptor subunit beta 1)
- IL13 (interleukin 13)
- IL18 (interleukin 18)
- IL1B (interleukin 1 beta)
- IL23A (interleukin 23 subunit alpha)
- KLF1 (KLF transcription factor 1)
- MIF (macrophage migration inhibitory factor)
- MTHFR (methylenetetrahydrofolate reductase)
- NOS2 (nitric oxide synthase 2)
- TLR9 (toll like receptor 9)
- TNF (tumor necrosis factor)
